Organism: Danio rerio
Source: Alliance of Genome Resources curated wild-type expression
Aspect: zebrafish anatomy

Genes expressed here (23):
- lrp2a (low density lipoprotein receptor-related protein 2a): (Hatching:Long-pec, immunohistochemistry) PMID:21379331
- ihha (Indian hedgehog signaling molecule a): (Larval:Day 4, RNA in situ) PMID:22609551
- cftr (CF transmembrane conductance regulator): (Larval:Day 5, immunohistochemistry) PMID:20933420
- myo5b (myosin VB): (Larval:Day 4, RNA in situ) PMID:27497746
- cxcr2 (C-X-C motif chemokine receptor 2): (Pharyngula:Prim-5, RNA in situ) PMID:19941893
- wdr43 (WD repeat domain 43): (Larval:Protruding-mouth, RNA in situ) PMID:24497835; (Hatching:Long-pec, RNA in situ) PMID:24497835
- bmp16 (bone morphogenetic protein 16): (Larval:Day 5, RNA in situ) PMID:19951429
- nkx2.2a (NK2 homeobox 2a): (Larval:Day 4, RNA in situ) PMID:17335795
- ids (iduronate 2-sulfatase): (Larval:Day 5, RNA in situ) PMID:19761845
- cxcr1 (C-X-C motif chemokine receptor 1): (Pharyngula:Prim-5, RNA in situ) PMID:19941893
- f2rl1.2 (F2R like trypsin receptor 1, tandem duplicate 2): (Larval:Protruding-mouth, RNA in situ) PMID:21181945
- mtor (mechanistic target of rapamycin kinase): (Hatching:Long-pec, RNA in situ) PMID:17222402
- gamt (guanidinoacetate N-methyltransferase): (Hatching:Long-pec, RNA in situ) PMID:17486546
- shha (sonic hedgehog signaling molecule a): (Larval:Day 4, RNA in situ) PMID:22609551
- krcp (kelch repeat-containing protein): (Pharyngula:Prim-25, RNA in situ) PMID:18243489
- smim20 (small integral membrane protein 20): (Adult, RT-PCR) PMID:32208925
- klf5a (KLF transcription factor 5a): (Larval:Day 4, RNA in situ) PMID:22609551
- nes (nestin): (Larval:Days 7-13, RNA in situ) PMID:17651502; (Larval:Day 5, RNA in situ) PMID:17651502; 7 more
- wnt9a (wingless-type MMTV integration site family, member 9A): (Larval:Day 4, RNA in situ) PMID:21093584
- gata5 (GATA binding protein 5): (Larval:Day 4, RNA in situ) PMID:10375499
- vil1 (villin 1): (Larval:Day 4, RNA in situ) PMID:17222402
- gata6 (GATA binding protein 6): (Larval:Day 4, RNA in situ) PMID:19805048
- foxa2 (forkhead box A2): (Larval:Protruding-mouth, RNA in situ) PMID:19422819; (Hatching:Long-pec, RNA in situ) PMID:19422819; 1 more

Further genes annotated to more specific terms (77):
amn, agr1, opa3, slc3a1, cald1a, ahr2, aldh8a1, septin15, mgaa, tcf7, slc34a2b, pycard, cdx1b, dld, hspa4b, s100a1, cpo, pth1r, cubn, myh11a, nod2, chs1, fabp6, prmt1, evx1,
tcf7l2, prdm5, irx1a, tcn2, rnasel1, mapk7, gars1, utp25, cse1l, irx1b, foxp4, myca, slc2a2, nrg1, dpt, alpi.1, dab2, fgfr4, fgfr2, axin2, angptl4, sox9b, sec31a, tcnba, slc7a9,
fabp2, nod1, gpia, sec13, tcf7l1a, fermt1, elp1, osr2, fanca, comtb, duox, hspa4a, slc34a2a, slc6a8, tpte, olfm4.2, gata4, ahctf1, fgfr1a, vwf, fbl, pparg, tjp1a, stra6l, ascl1a,
sar1b, sox2

Structure: gut epithelium
Epithelium lining the lumen of the gut.
Identifier: ZFA:0005123
Parent terms: is a anatomical entity; is a epithelium; part of gut
Child terms with annotated genes: esophageal epithelium (3); intestinal epithelium (80); cloacal epithelium (2)
